Organism: Homo sapiens
Source: ChEA3 tissue library, urinary
Content: genes co-expressed with the factor in samples of this tissue

Co-expressed genes (300):
NFKBIA, CSRNP1, TRIB1, ZFP36, PIM1, IER3, SOX9, IER2, DUSP5, LRRFIP1, HBEGF, BANF1P1, MCL1, PPP1R15A, GADD45B, BCL3, KLF7, EGR2, STAT3, TICAM1, JUNB, CMTM7, CHMP1B, RPS19P3, KLF10,
AC008850.3, SOCS3, NFKBIZ, TNFAIP3, ATF3, DUSP1, CAPN12, ZC3H12A, BCL10, NCOA7, VAMP2, RP11-359M6.2, AC008914.1, CWC25, RP11-1029F8.1, ZFP36L1, PNRC1, SH3BGRL3, BTG1, HES1, NFATC2, CXCL16, ZFP36L2, RAC1, PITPNC1,
CCL2, TGIF1, CD69, MAP3K8, NFIL3, CXCL2, FOSB, AMOTL2, EMP1, UBE2B, CCN1, NR4A2, LITAF, YPEL5, BCL2A1, RP11-1060J15.5, MIDN, AC007347.1, RELB, CXCR5, CDK2AP2, TMEM88, AK3, SGK1, RGCC,
PRDM1, CXCL3, CEBPD, KLF2, EGR1, WIPF2, PTAFR, NFKB1, VPS37B, ETS1, USP9YP10, ITPRIP, PLAUR, CMB9-22P13.1, BUD13P1, HCLS1, MRPL49P1, MIDEAS, NR4A1, YWHAB, RP11-161H23.8, FAM89B, TPSAB1, RP11-8L18.2, ARID5B,
JUND, SRGN, MPHOSPH8, UBE2H, MAP2K3, ARHGDIB, BTG2, FAM133CP, BHLHE40, CXCR3, TM4SF1, SERTAD1, FGFR1OP2, ADCYAP1, GIMAP5, RP4-814D15.2, KLF4, KRT8P41, SOCS1, CCL8, CD63, TENT4B, WWC3, FCER1G, FOSL2,
KDSR, PHLDA1, NCF4, NUAK2, TNFRSF12A, RPS14P4, CCL4, ELK3, SLC25A25, RP11-43D4.2, CLCF1, MTND1P23, CCNY, PLEKHO2, RP11-667M19.1, CREBRF, RAC2, CCL3, MAP1LC3B, UFM1, WSB1, DUSP4, AC005786.3, SDC4, CCL4L2,
KLRC1, CHMP3, GIMAP7, AC008759.1, EVI2B, MS4A7, FGR, RGS2, GPSM3, PER1, IL3RA, AC005752.10, NEDD9, RNF149, ARPC4, TAOK3, CST3, CCN2, AF277315.13, SLAMF6, SDR16C6P, TAPBP, RP11-12M9.3, RP11-230C9.1, IFITM2,
MYADM, PATL1, RHBDF1, ZDHHC14, RAP2B, OSM, YPEL2, RP3-384D21.2, SH3KBP1, RP11-820K3.2, EFNA1, TAGAP, HLA-E, TPSB2, GPR183, NKG7, CBX3P3, LHX1, SLC16A7, CPNE5, CTB-159G17.3, HIGD1C, CD2, AP001052.1, CXCR4,
CRIP2, RBMS1, HLA-DRA, IL24, TES, AC073657.1, FEM1C, PTPRE, IL4R, MYL12A, HOXB2, RP11-302F12.1, C5AR1, CH17-8C20.5, ARMC10, VMP1, MT-ND2, HERPUD1, ALOX5AP, CD59, RHOB, ZBTB7A, SERPINB9, GNAQ, TRBC2,
KLRF1, CTA-276O3.4, SWAP70, TMBIM4, CBX4, SUSD6, NTAN1P2, PRSS37, C11orf96, NCF1C, CAMK2N1, IGHVII-44-3, RP11-435P24.2, CDC42SE2, IGHG3, CD8A, GEM, LATS2, FYB1, GZMK, RAB27A, SOWAHC, PPP2CB, PRPH2, RP11-40C6.2,
MT-ND6, CHRAC1, PLK3, CXCL1, EIF1P3, CTSW, ZSWIM4, PLAU, ACER3, PXN, TIMP1, CIMIP2A, TNFRSF1A, RGS1, HLA-DPB1, ARFGAP3, RP1-292B18.1, ARL4C, HCST, SERPINB8, ZFAND5, PNPLA8, RAB4B, SPRY2, CD37,
STING1, KDM6B, JAK3, BMP2, CXCL13, LPXN, ARPC2, HEPACAM, POU2F2, GZMA, DUSP6, IRF1, PTK2B, RETREG1, TNFRSF1B, MYD88, LCP2, RPL7P9, SPATS2L, F2RL1, MTND6P4, TRGC2, MAFK, ARHGAP30, RP13-210D15.8

Transcription factor: KLF6 (KLF transcription factor 6)
